lung epithelium hyperplasia
Mus musculus, Mouse Genome Informatics, Mammalian Phenotype annotations of single-gene genotypes

increase in the number of normal cells in normal arrangement in the lung epithelium, typically resulting in increased size

Identifier: MP:0010945
Synonyms: hyperplastic lung epithelium
Parent terms: is a abnormal respiratory epithelium morphology

Genes whose perturbation gives this phenotype (2):
- Errfi1 (ERBB receptor feedback inhibitor 1): Errfi1<tm1.1Jwj>/Errfi1<tm1.1Jwj> PMID:19710174
- Sav1 (salvador family WW domain containing 1): Sav1<tm1Dlim>/Sav1<tm1Dlim> PMID:18369314
